negative regulation of type I interferon production
Homo sapiens, Gene Ontology annotations

Any process that stops, prevents, or reduces the frequency, rate, or extent of type I interferon production. Type I interferons include the interferon-alpha, beta, delta, episilon, zeta, kappa, tau, and omega gene families.

Identifier: GO:0032480
Synonyms: down regulation of type I interferon production; down-regulation of type I interferon production; downregulation of type I interferon production; negative regulation of type I IFN production
Parent terms: is a negative regulation of cytokine production; is a regulation of type I interferon production
Regulates: negatively regulates type I interferon production
Child terms with annotated genes: negative regulation of interferon-alpha production (5); negative regulation of interferon-beta production (13)
Aspect: biological process
Evidence codes: IBA biological aspect of ancestor; IDA direct assay; IEA electronic annotation; IMP mutant phenotype; ISS sequence or structural similarity; TAS traceable author statement

Genes annotated directly (31):
- ACOD1 (aconitate decarboxylase 1): involved in, ISS
- ATG12 (autophagy related 12): involved in, IEA
- ATG5 (autophagy related 5): involved in, IEA
- BANF1 (barrier to autointegration nuclear assembly factor 1): involved in, IDA PMID:32792394
- CTPS1 (CTP synthase 1): involved in, ISS; IEA
- CUL3 (cullin 3): involved in, IDA PMID:36394357
- DDX56 (DEAD-box helicase 56): involved in, IDA PMID:31340999
- DHX58 (DExH-box helicase 58): involved in, IDA PMID:21525357; IEA
- GBP7 (guanylate binding protein 7): involved in, IMP PMID:33408175
- GPATCH3 (G-patch domain containing 3): involved in, IMP PMID:28414768; IEA; IBA
- HAVCR2 (hepatitis A virus cellular receptor 2): involved in, IEA
- IFT54 (intraflagellar transport 54): involved in, IMP PMID:22079989; IEA
- ILRUN (inflammation and lipid regulator with UBA-like and NBR1-like domains): involved in, IMP PMID:29802199; IBA
- IRF2 (interferon regulatory factor 2): involved in, ISS; IEA
- IRGM (immunity related GTPase M): involved in, IDA PMID:32715615; IDA PMID:34467632
- KAT8 (lysine acetyltransferase 8): involved in, ISS; IEA
- KLHL22 (kelch like family member 22): involved in, IDA (part of ubiquitin-dependent protein catabolic process) PMID:36394357
- MIR21 (microRNA 21): involved in, IDA PMID:23633945
- MPHOSPH8 (M-phase phosphoprotein 8): involved in, IDA PMID:33144593; IDA PMID:39013473
- NPLOC4 (NPL4 homolog, ubiquitin recognition factor): involved in, IMP PMID:26471729
- PPHLN1 (periphilin 1): involved in, IDA PMID:33144593; IDA PMID:39013473
- PTPN11 (protein tyrosine phosphatase non-receptor type 11): involved in, IDA PMID:26358190
- QKI (QKI, KH domain containing RNA binding): involved in, IDA PMID:31829086; IDA PMID:34428287
- RBX1 (ring-box 1): involved in, IDA PMID:36394357
- RNF125 (ring finger protein 125): involved in, IDA PMID:17460044; IDA PMID:26471729
- SIGLEC1 (sialic acid binding Ig like lectin 1): involved in, IDA PMID:26358190
- TASOR2 (transcription activation suppressor family member 2): involved in, IDA PMID:39013473
- TRIM27 (tripartite motif containing 27): involved in, IDA PMID:26358190
- TYROBP (transmembrane immune signaling adaptor TYROBP): involved in, IDA PMID:26358190
- UFD1 (ubiquitin recognition factor in ER associated degradation 1): involved in, IMP PMID:26471729
- XAF1 (XIAP associated factor 1): involved in, IDA PMID:36394357

Genes annotated directly: involved in, TAS (4):
- CYLD (CYLD lysine 63 deubiquitinase)
- ITCH (itchy E3 ubiquitin protein ligase)
- OTUD5 (OTU deubiquitinase 5)
- RNF216 (ring finger protein 216)

Further genes annotated to more specific terms (15):
- CACTIN (cactin, spliceosome C complex subunit)
- IL10 (interleukin 10)
- LILRA4 (leukocyte immunoglobulin like receptor A4)
- LILRB1 (leukocyte immunoglobulin like receptor B1)
- MIR26B (microRNA 26b)
- MORC3 (MORC family CW-type zinc finger 3)
- NLRC3 (NLR family CARD domain containing 3)
- PPM1B (protein phosphatase, Mg2+/Mn2+ dependent 1B)
- PTPRS (protein tyrosine phosphatase receptor type S)
- PYCARD (PYD and CARD domain containing)
- REL (REL proto-oncogene, NF-kB subunit)
- RELB (RELB proto-oncogene, NF-kB subunit)
- SIRPA (signal regulatory protein alpha)
- TRAIP (TRAF interacting protein)
- YY1 (YY1 transcription factor)
